Organism: Homo sapiens
Source: DisGeNET, all sources
Class: Mental or Behavioral Dysfunction

Score below 0.1, mostly text-mined (18):
- OPRM1 (opioid receptor mu 1)
- OPRL1 (opioid related nociceptin receptor 1)
- PNOC (prepronociceptin)
- NOL3 (nucleolar protein 3)
- FGFR3 (fibroblast growth factor receptor 3)
- POMC (proopiomelanocortin)
- THOP1 (thimet oligopeptidase 1)
- WAS (WASP actin nucleation promoting factor)
- ATG5 (autophagy related 5)
- ATG7 (autophagy related 7)
- BTG3 (BTG anti-proliferation factor 3)
- NISCH (nischarin)
- GAL (galanin and GMAP prepropeptide)
- NLN (neurolysin)
- OPN4 (opsin 4)
- OR2AG1 (olfactory receptor family 2 subfamily AG member 1)
- CNIH3 (cornichon family AMPA receptor auxiliary protein 3)
- LINC00273 (long independently transcribed non-coding RNA 273)

Disease: Physical addiction
UMLS: C0278080
